WNK1 (Homo sapiens): relations recorded in MSigDB transcription factor motif sets

WNK1 has its expression controlled by CEBPA; CUX1; GTF3A; HNF1A; LEF1; MAZ; NF1; NRF1; ONECUT1; PTF1A; SOX5; SP1; ZHX2.